oxalate transport
Sus scrofa, Gene Ontology annotations

The directed movement of oxalate into, out of or within a cell, or between cells, by means of some agent such as a transporter or pore. Oxalate, or ethanedioic acid, occurs in many plants and is highly toxic to animals.

Identifier: GO:0019532
Synonyms: ethanedioate transport; ethanedioic acid transport; oxalic acid transport
Parent terms: is a dicarboxylic acid transport
Aspect: biological process
Evidence codes: IBA biological aspect of ancestor; IEA electronic annotation

Genes annotated directly (2):
- SLC26A5 (solute carrier family 26 member 5): involved in, IBA
- SLC26A7 (solute carrier family 26 member 7): involved in, IBA; IEA

Genes annotated directly: involved in, IEA (8):
- SLC26A1 (solute carrier family 26 member 1)
- SLC26A10 (solute carrier family 26 member 10)
- SLC26A2 (solute carrier family 26 member 2)
- SLC26A3 (solute carrier family 26 member 3)
- SLC26A4 (solute carrier family 26 member 4)
- SLC26A6 (solute carrier family 26 member 6)
- SLC26A8 (solute carrier family 26 member 8)
- SLC26A9 (solute carrier family 26 member 9)
